Gene set: PMC1480599__F7
Species: Homo sapiens
Database: Harmonizome dataset PFOCR Pathway Figure Associations 2024
Description: Host-Specific Response to HCV Infection in the Chimeric SCID-beige/Alb-uPA Mouse Model: Role of the Innate Antiviral Immune Response (Pathway Figure Optical Character Recognition, )
Study: PMC1480599
Link: https://pfocr.wikipathways.org/figures/PMC1480599__F7.html
Set type: pathway
Association: protein-pathway associations extracted from figures in published literature
Measurement: association by literature curation

Genes (10):
- IFNG (interferon gamma)
- IFNGR1 (interferon gamma receptor 1)
- IFNGR2 (interferon gamma receptor 2)
- IRF3 (interferon regulatory factor 3)
- IRF7 (interferon regulatory factor 7)
- IRF9 (interferon regulatory factor 9)
- JAK1 (Janus kinase 1)
- JAK2 (Janus kinase 2)
- STAT2 (signal transducer and activator of transcription 2)
- TYK2 (tyrosine kinase 2)
